Organism: Canis lupus familiaris
Source: Gene Ontology annotations
Aspect: molecular function
Evidence codes: IEA electronic annotation

Genes annotated directly: enables, IEA (16):
- CFTR (CF transmembrane conductance regulator)
- DDIT4 (DNA damage inducible transcript 4)
- ESR1 (estrogen receptor 1)
- FOXK1 (forkhead box K1)
- KLHL22 (kelch like family member 22)
- KSR1 (kinase suppressor of ras 1)
- PRKCE (protein kinase C epsilon)
- RIPOR1 (RHO family interacting cell polarization regulator 1)
- RPTOR (regulatory associated protein of MTOR complex 1)
- SIK1 (salt inducible kinase 1)
- SYNPO2 (synaptopodin 2)
- TBC1D22A (TBC1 domain family member 22A)
- TBC1D22B (TBC1 domain family member 22B)
- TMCC3 (transmembrane and coiled-coil domain family 3)
- ZFP36 (ZFP36 ring finger protein)
- ZFP36L1 (ZFP36 ring finger protein like 1)

GO term: 14-3-3 protein binding
Binding to a 14-3-3 protein. A 14-3-3 protein is any of a large family of approximately 30kDa acidic proteins which exist primarily as homo- and heterodimers within all eukaryotic cells, and have been implicated in the modulation of distinct biological processes by binding to specific phosphorylated sites on diverse target proteins, thereby forcing conformational changes or influencing interactions between their targets and other molecules. Each 14-3-3 protein sequence can be roughly divided into three sections: a divergent amino terminus, the conserved core region and a divergent carboxy-terminus. The conserved middle core region of the 14-3-3s encodes an amphipathic groove that forms the main functional domain, a cradle for interacting with client proteins.
Identifier: GO:0071889
Parent terms: is a protein binding
